Organism: Homo sapiens
Source: ChEA3 tissue library, all tissues
Content: genes co-expressed with the factor in samples of this tissue

Co-expressed genes (300):
N4BP2L2, RCN2, HNRNPDL, GNPDA2, ZNF714, RP4-635E18.9, ZRANB2, NREP, ZDHHC15, BNIP3P41, ATF7IP, ZNF397, ANGEL2, TRIM73, TUBA1A, ZNF154, RRN3P1, DDX5, CNR2, ZBTB8B, ZNF644, ARGLU1, TMSB15A, FNBP1L, SCAI,
NAA16, PAIP2, PTBP2, ZNF718, GSTA4, SKIDA1, CRYZL1, MARCHF6, ATAT1, USP33, CTD-2542C24.2, SLC25A36, FZD3, ZNF677, ZNF780B, ATRX, H3-3A, ZNF85, SNX29P2, ZNF548, ZNF674, SHPRH, MAP2, NAALAD2, LUC7L3,
RP11-307A17.2, DRAXIN, MITD1, PPIP5K2, FCRL2, AL365202.1, HDX, RP11-64C12.3, WSB1, ZNF280D, ZC3H8, CD200, PLPP5, PCDHB16, RP1-76C18.1, ZNF738, SANBR, SPAG16, PGAP1, RIC3, LHFPL5, ZNF224, LUC7L, RUNX1T1, RAD52,
POLI, CTD-2290C23.1, CTD-2554C21.2, CCDC90B, UBE2E3, KLHL7, TBC1D32, MFF, TSEN2, DRC8, INPP5B, ZNF43, ZNF470, KCNG4, PNISR, LYRM7, UNC5D, COMMD3, ZNF891, TCF23, NIBAN3, ALG10B, ZNF431, RO60, TAS2R14,
ZNF382, OR10AE1P, ZNF253, CLK1, CEP68, METTL6, HECW1, AC093850.1, ZRANB3, TVP23A, CEACAM22P, RPAIN, JAKMIP2, GNG2, ABC7-42404400C24.1, C8orf44, ZFP82, ARL17B, P2RX5-TAX1BP3, RSPRY1, INTS8, ZC4H2, MLLT11, SRP9, SCRG1,
TAGLN3, CRB1, LINC02210, CRMP1, DMTF1, PAAF1, MAP3K13, RP11-153M7.3, SKINT1L, ZNF527, TCF12, RP11-15G8.1, BNIP3P28, FOXL2NB, TUBB2B, PHIP, CSTPP1, GUSBP2, CCT6A3P, PHF6, CTC-281F24.3, SCML2P2, RBMX, TCTN1, DPYSL5,
ZNF33B, FCRL1, TM2D1, SLC60A2, CABP4, KIR3DX1, CTD-2245F17.3, YWHAQP5, EPM2AIP1, LLPH, CHD7, RUFY2, RP11-119H12.1, ZNF83, AP003068.18, LDHAL6CP, ZNF347, NBEA, SP4, NPHP1, IFT81, ZNF141, ODF2L, CEP57, ZNF724,
FSIP2, PPP5D1P, ZNF713, ANKRD12, RPGRIP1L, CH17-5A7.1, CTD-2561J22.2, ZNF529, TIA1, C18orf32, NUDCD2, CNEP1R1, STK33, FBXO48, INA, TMEM213, CEP162, CTD-2206N4.4, TPTE2P6, TCP11X2, GTF2IRD2, ZNF610, ZBTB43, AC005176.2, SIAH3,
FKBP3, MEIS1, C2orf92, TMEM169, MED17, CIBAR1, ZNF121, GABARAPL2, ZNF665, IP6K2, ZNF620, JPT1, CRX, RMP64, ST8SIA2, RPL5, IFT22, FLJ42102, ZIK1, CCNT2, ZPBP2, ZNF557, USP6NL, RNF170, PGM5P2,
BEX2, ZNF786, CHRM5, GDAP1, AP4S1, CADM1, ARHGAP28, PACRGL, ZNF605, FER1L5, SVBP, GPBP1, NOVA1, HSP90AA2P, CREB1, ZNF519, PDZD7, PKD1L2, OTUD6A, NICOL1, CENPC, SRSF7, ZNF273, MTX3, UGGT2,
POU5F2, ZNF283, NSUN6, UBXN2B, SNRPE, BRD3, SCHIP1, PRP4K, TUBB3, SRSF10, TSTD2, RNFT2, KLHL28, H2BW2, AC156455.2, LRIG2, C4orf36, TMEM116, SOX11, FUBP1, TBCK, STMN1, ELAVL4, AFG2A, ZNF675,
CCDC30, RCBTB1, SPIB, SRP14, RP11-217O12.1, RSBN1L, ATAD1, SKA2, LINC00674, HMGN3, C12orf60, PTGES3L, SSBP2, BCL11A, HTN1, IREB2, ELAVL2, OR4A14P, KLC3, GLB1L3, RP11-586D19.1, SFT2D3, SMN2, ZNF793, RP11-124L9.1

Transcription factor: ZBED5 (zinc finger BED-type containing 5)
